Phenotype: increased degradation of middle meiotic gene mRNA during late meiosis
Species: Schizosaccharomyces pombe
Database: PomBase single-locus phenotype annotations
Description: A cellular process phenotype in which the occurrence of degradation of RNA transcribed from middle meiotic genes is increased during late meiosis. Middle meiotic genes are normally transcribed during meiotic nuclear division.
Identifier: FYPO:0003554
Synonyms: increased breakdown of middle meiotic gene mRNA during late meiosis; increased catabolism of middle meiotic gene mRNA during late meiosis; increased degradation of middle meiosis gene mRNA during late meiosis; increased degradation of middle meiotic gene mRNA during late meiotic nuclear division; increased degradation of middle meiotic gene RNA during late meiosis
Parent terms: is a increased RNA catabolic process

Genes whose perturbation gives this phenotype (1):
- crp79 (poly(A)-binding protein Crp79): crp79delta (deletion, transcript expression level) PMID:20531409
